Organism: Bos taurus
Source: Gene Ontology annotations
Aspect: biological process
Evidence codes: IDA direct assay; IEA electronic annotation

Genes annotated directly (3):
- P00974: involved in, IDA PMID:1378406
- PLEK (pleckstrin): involved in, IEA
- SNCA (synuclein alpha): involved in, IEA

GO term: negative regulation of thrombin-activated receptor signaling pathway
Any process that stops, prevents, or reduces the frequency, rate or extent of thrombin-activated receptor protein signaling pathway activity. A thrombin receptor signaling pathway is the series of molecular signals generated as a consequence of a thrombin-activated receptor binding to one of its physiological ligands.
Identifier: GO:0070495
Synonyms: negative regulation of thrombin receptor signaling pathway
Parent terms: is a negative regulation of G protein-coupled receptor signaling pathway; is a regulation of thrombin-activated receptor signaling pathway
Regulates: negatively regulates thrombin-activated receptor signaling pathway
